# whole organism abnormally curved dorsally

Organism: Xenopus laevis
Source: Xenbase phenotype annotations

Any abnormal whole organism that is curved dorsally.

Genes whose perturbation gives this phenotype (4):
- cdknx.L (cyclin-dependent kinase inhibitor xic1 L homeolog): mRNA injection PMID:20539739
- eps15l1.L (epidermal growth factor receptor pathway substrate 15-like 1 L homeolog): mRNA injection PMID:22724065
- eps15l1.S (epidermal growth factor receptor pathway substrate 15-like 1 S homeolog): mRNA injection PMID:22724065
- rab7a.L (RAB7A, member RAS oncogene family L homeolog): morpholino injection PMID:34096568

Identifier: XPO:0103601
Synonyms: curved dorsal whole organism
